Mesenchymal cells, Heart
Homo sapiens, singleCellBase

Subtypes: Valvular interstitial cells
Papers: BMP10 Signaling Promotes the Development of Endocardial Cells from Human Pluripotent Stem Cell-Derived Cardiovascular Progenitors
Tissue: Heart

Markers, PMID 33142114 (10):
- MSX2 (msh homeobox 2)
- COL1A1 (collagen type I alpha 1 chain)
- NR4A2 (nuclear receptor subfamily 4 group A member 2)
- PRRX2 (paired related homeobox 2)
- SOX9 (SRY-box transcription factor 9)
- TIMP3 (TIMP metallopeptidase inhibitor 3)
- VIM (vimentin)
- POSTN (periostin)
- COL3A1 (collagen type III alpha 1 chain)
- CDH11 (cadherin 11)
